Gene set: Hematopoietic PBMC BTO:0001008 879101114 replicate01-1
Species: Homo sapiens
Database: Enrichr library ProteomicsDB 2020
Set type: proteins with high abundance in a cell line or tissue by mass spectrometry
Resource: https://www.proteomicsdb.org/

Genes (774):
LZIC, APOC3, HCK, STX11, DOCK11, CES1, PARVB, KBTBD11, RMND5A, CYTH1, GUCY1B1, TMED4, HP, JAM3, PITPNM2, NDUFS6, LARP6, CASZ1, ALAD, XPC, TYMP, RENBP, DCUN1D1, NMNAT3, F5,
VCAN, PRNP, TNFSF13, CTDSPL, PF4V1, PCLO, GC, LYN, ZAP70, ACOX1, ANO6, CLCN3, DAAM1, VEZF1, ATP9B, C2orf69, PNKD, AFAP1, GIMAP8, CSNK1G1, APOA1, LAIR1, PHF20L1, TADA3, MECP2,
COPS7B, GIMAP4, SFXN5, CXCR4, STK10, CSTA, RTN2, TECPR1, AGPAT3, AGAP2, ZNF22, EVI5, NDEL1, COTL1, RBPMS2, ARHGAP39, SRGN, DEF6, PPBP, CASP1, PNMA2, TFPI, STK32C, ATG4C, SERPINA3,
WBP2, RAB37, PPP2CA, PREB, PUM2, EGF, STARD13, RNF185, COX8A, VNN2, RIN3, ATE1, AIF1, CYB5R1, BCAP31, RDH11, CREBBP, NDUFA5, CHKB, RNASE2, GCHFR, PRKAR1A, GSK3B, LEPROT, PADI4,
TPCN1, FN3KRP, ACTR1B, TMED8, PHACTR2, DDAH2, PHF21A, NAA16, MAN2B2, PYURF, TMC6, RAB3D, WDFY2, FERMT3, PSTPIP1, OGFRL1, ENDOD1, SIGLEC9, KAT6A, NIPSNAP3A, PECAM1, RAP2A, ADAT1, BTBD2, EMILIN1,
VAMP4, FGD3, SUDS3, STK4, SIRT6, FLII, TSPAN14, CYFIP1, MOB4, PRAM1, PPP1R12C, C1R, PLXNA2, FHOD1, DNM1L, EHD1, MNDA, ECM1, TRAPPC12, ABLIM3, TAOK1, LTBP1, CTCF, PHYKPL, TAOK3,
FTL, NMRK1, ZER1, SPARC, HRG, FAM32A, GAS7, PHKB, WAS, CNST, CD63, F13A1, MCU, AP5M1, SERPINB6, ZFYVE21, NUDT18, ASAP1, IQGAP2, DUSP3, BCAP29, LHPP, C3orf38, CC2D1B, ITGB2,
ITGA2B, NIT1, ANGPT1, RABGEF1, BANK1, APOC2, MAP3K5, ASAP2, MANSC1, TUBB1, USP40, DENND4B, KLHL36, CHSY1, WIPF1, ITPKB, SNRNP27, SKAP1, EMB, SLC2A3, RAB33A, UVRAG, DBNL, NT5C, SAMHD1,
GHDC, SLFN14, PPTC7, VASP, RAB32, ARHGEF1, TGFB1, S100A9, SNX27, PGM2, ARHGAP10, PRKG1, GBP5, TIMP1, AZGP1, ACP3, SERPINE2, SGSH, FGFR1OP2, CLINT1, SNTB1, TNRC18, AKAP13, SSH1, TMOD3,
LBH, RASA2, TBC1D10B, ST3GAL6, TSC22D4, FLOT2, TXNIP, TOR4A, CSPP1, IRAK4, PHF12, DPYD, AMPD2, RNASEL, LOXL3, MICAL1, KIAA0513, PDLIM2, DCTN1, PTPN12, LMTK2, PKHD1L1, PNPLA8, WIPI1, ARPC2,
PIK3CB, ZNF512, HBD, STK38, STOM, MOB2, APPL2, RARRES2, PTGS1, CD151, PCTP, PDPR, TCIRG1, ARHGEF12, C2CD2L, XDH, KAT5, PTRHD1, UBASH3B, SNX12, PTPRJ, COX7B, SNX14, P2RX4, ELANE,
CDKN1B, GLYR1, EHD3, CARD9, MAPKAPK2, BRK1, PYGO2, MAZ, PDIA5, PRKAR2B, MYLK, RAB11FIP3, GP9, DCTN4, BARD1, PIP4K2B, VWA5A, LYPLA1, PIK3CA, PLA2G12A, VPS13A, RRAGA, TPM1, YOD1, GP1BA,
MAPKAPK3, ACTR1A, GRK5, MOB3C, FAM133B, INF2, TRIM58, MZT1, GP5, SACM1L, AHDC1, TARS3, STK25, VPS54, RGS3, APP, BTN3A3, SNX16, MAP4K5, TRMT2B, DCAF11, FLI1, BCL11B, SH3BGRL2, LY6G6F,
SYK, SIK2, NADK, TES, ROCK2, TRAF3IP3, LYST, MYO1F, CA13, VPS8, SNAP23, FHL1, ITGB8, PSTPIP2, SDR39U1, HPSE, TSPAN9, RAB3C, SH2D1A, RAB2B, RBKS, NID2, MAN2A2, TLN1, PLA2G15,
PDGFA, TTC7B, RAP1GAP2, ITGA6, VPS26B, IL1RAP, ACAP2, TMBIM1, PLXNA4, ABCC4, CD47, ITGB3, RGCC, GNAZ, GMFG, RASA3, TNS1, ROCK1, PRKAR1B, PPM1B, MAPRE2, RASGRP2, ZBTB2, TC2N, DIAPH1,
MCTP1, CTSS, STK24, CCDC22, GIMAP5, CARD8, PLCB2, HAUS2, VCL, KCTD12, PRKCQ, LHFPL2, AAK1, MAP2K3, M6PR, TK2, SLC25A24, ABHD5, DCTN6, CD247, CASS4, GNLY, PRKACB, UBE2D3, EVL,
TSPAN15, CARD16, TBXAS1, OPLAH, ARHGAP25, SH3BP5L, PLXDC2, SEPTIN6, GSKIP, ITIH4, LGALSL, ABHD16A, CRBN, SPTB, CD5, IL16, TLN2, GLCE, TTC21B, ANKMY2, NLRX1, DOK3, HSDL1, BIN1, OCC1,
STRN, YWHAH, ZNF740, CTBS, GNPDA2, LRRFIP2, PPP1R21, CD6, TMEM9B, CAMK2G, KIFC3, EFR3A, POLI, MTM1, CD109, TPM2, PIK3CG, CLTA, APOBR, NENF, CHID1, SLC27A1, ARHGAP6, SLMAP, SELENOF,
POTEJ, MIF4GD, AP4E1, TOM1L2, RSRC1, FGB, TREML1, SREBF2, SERPINB10, BIN2, INPP5A, PHKG2, GNPAT, GNB4, VTN, CXCL12, PIP5K1C, CD36, HABP2, GUK1, SERPINA1, MBOAT2, MGLL, NSL1, CHMP7,
SELENOO, SYNE1, MGAT1, MANF, CD84, NRGN, VWF, GIMAP1, BICD2, CHMP1B, CLIP1, SELP, RIT1, FBXL20, RIPK1, SERPINE1, MAF1, LRRC57, CASP9, TAGLN3, MTSS1, AFP, CCL5, ATP2A3, SH3PXD2A,
CMTM5, MMRN1, SPNS1, VAMP7, SENP6, TNRC6C, GALT, CLDN5, SKAP2, GBA2, SURF1, SYTL4, PTPRE, SRC, MPP1, PDGFC, SBF1, TTR, ATP8A1, CD3E, DMTN, TUBA8, DHRS7, ABI1, ATL1,
CAMK1, DAPP1, TWF2, UBE2F, HSP90AA4P, ADCY6, MLKL, CMIP, MAP4K2, TMEM87B, PLEK, DPP7, CAPZB, KALRN, RSU1, TLR2, ICAM2, GIMAP7, USP12, ADAM10, RASA1, TRIM38, HOOK3, SIKE1, SIAE,
TM9SF2, CEP57, RAPGEF2, ILK, KNG1, SARAF, YES1, THBS1, CYTH2, HECTD3, RNF220, CORO1C, TF, TTYH3, DENND3, MPO, KATNAL1, PPP1R14A, METTL18, ARHGAP4, FGG, CHST12, DGKA, DUSP23, CD4,
PCYOX1L, ARRB1, GP6, S100A8, GOLPH3, PHF1, JAK3, RGS6, GNPTG, C3, ARL6IP5, SEPTIN5, MDP1, NID1, APOB, MSRA, NMT2, ATG12, GRK3, FCER1G, SNX30, CBFA2T2, TYROBP, RGS10, XYLT2,
BPI, APLP2, GBP4, TSC22D3, C19orf33, SP4, ABHD4, PPCDC, GNAI2, MAOB, RPAIN, CLEC1B, ARHGAP18, GABARAP, CD2, UROS, SP2, CASP10, PDE5A, HK3, TPST2, F11R, ITPR1, CHPF2, SERPINF2,
PTPN18, TBC1D20, FYN, SYNJ1, ESYT2, MCTP2, EIF4E3, KCTD10, GNG11, CFH, ATM, IRAG1, KIAA0930, CSRP1, STXBP2, PF4, CFB, ARHGAP9, ING5, LIMS1, EXOC7, SLC9A9, YPEL5, STX10, NBEAL2,
ATP5F1E, SGTB, GP1BB, BACH1, HMGN4, FAAP100, ARHGEF6, DYSF, SLC30A5, SLC25A35, NCK2, PHC3, PTPRA, ITGAM, ATP6V0D1, FGA, HNMT, LATS1, EPC1, EXOC3L4, GRAP2, PPP1R3D, PYHIN1, GMPR, GAS2L1,
SENP7, EFNB1, RGL2, TWSG1, UNC13D, TBK1, DYRK1A, PPM1A, SORT1, PDE3A, ARRB2, SERPINB8, PROS1, PLEKHO2, CA2, ESAM, STRN4, DERL2, GBP2, ATP2C1, RAB6B, PADI2, VPS37C, IDUA, DAB2,
TXN2, GNAQ, MFN2, HDDC3, ATP11B, NAPA, SNX13, FAM20B, CLU, RAB27B, GGPS1, GTPBP2, GTF2IRD1, ENOSF1, MAPK14, WDR37, GNA14, SLC33A1, SYTL1, RAP1B, TGFB1I1, ARAP1, MAPKAP1, RILPL2, ARHGAP45,
CAPN1, PIP4K2A, ENGASE, HPX, CPPED1, KAT8, ANO10, TRERF1, SCARF1, SCRN3, GPRIN3, FN3K, BCOR, FBXO11, MPIG6B, STON2, SUN2, MADD, ATP6V0A1, SELENOP, NAIP, EPB41, RAB18, MYL9, CD40LG,
CP, FRMD4B, TRAF6, LAMA4, ZZEF1, LMBRD2, PRKCA, PLG, ARB2A, ACTR3, SEPTIN7, PTPRC, PYCARD, TBX3, PRCP, KDM6A, PITPNC1, PRF1, REST, ALOX12, PPM1F, SELENOH, TIPE1, S100A12
